Albinaria caerulea: curated Gene Ontology annotations
Source: UniProt-GOA
Evidence codes: ISS sequence or structural similarity

mitochondrial inner membrane (cellular component, GO:0005743)
- COI (Cytochrome c oxidase subunit 1): located in, ISS
- COII (Cytochrome c oxidase subunit 2): located in, ISS
- COIII (Cytochrome c oxidase subunit 3): located in, ISS
- MT-CYB (Cytochrome b): located in, ISS

cytochrome-c oxidase activity (molecular function, GO:0004129)
- COI: enables, ISS
- COII: enables, ISS
- COIII: enables, ISS
